Disease: Yunis-Varon syndrome
Species: Homo sapiens
Database: Rat Genome Database disease ontology annotations
Description: A syndrome characterized by skeletal defects, including cleidocranial dysplasia and digital anomalies, and severe neurologic involvement with neuronal loss. Enlarged cytoplasmic vacuoles are found in neurons, muscle, and cartilage. It is usually lethal in infancy and has material basis in homozygous or compound heterozygous mutation in the FIG4 gene on chromosome 6q21.
Identifier: DOID:0060589
Synonyms: cleidocranial dysplasia-micrognathia-absent thumbs syndrome; cleidocranial dysplasia with micrognathia, absent thumbs, and distal aphalangia; YVS
Parent terms: is a autosomal recessive disease; is a cleidocranial dysplasia; is a ectodermal dysplasia; is a syndrome; is a Micrognathism; is a Congenital Limb Deformities
Evidence codes: EXP inferred from experiment; IAGP association of genotype and phenotype; ISS sequence or structural similarity

Genes annotated directly (2):
- FIG4 (FIG4 phosphoinositide 5-phosphatase): EXP from CTD; IAGP from ClinVar; IAGP from OMIM; 9 more
- VAC14 (VAC14 component of PIKFYVE complex): IAGP from ClinVar; IAGP from ClinVar PMID:17956977
